penile erection (GO:0043084)
Mus musculus, miEAA, GO Annotations indirect mature

microRNAs (17):
- mmu-miR-5098
- mmu-miR-466m-3p
- mmu-miR-3074-2-3p
- mmu-miR-431-5p
- mmu-miR-1933-3p
- mmu-miR-1b-5p
- mmu-miR-466o-3p
- mmu-miR-466b-3p
- mmu-miR-466c-3p
- mmu-miR-181a-5p
- mmu-miR-706
- mmu-miR-29b-3p
- mmu-miR-669e-5p
- mmu-miR-677-5p
- mmu-miR-324-3p
- mmu-miR-466p-3p
- mmu-miR-503-5p
